chemical compound accumulation: increased (zinc cation)
Saccharomyces cerevisiae S288C, Saccharomyces Genome Database phenotype annotations

Parent terms: is a chemical compound accumulation: increased

Genes whose perturbation gives this phenotype (2):
- YDR401W: null, systematic mutation set PMID:23151179
- EFT2 (elongation factor 2): null, systematic mutation set PMID:23151179
